ribosome binding
Xenopus tropicalis, Gene Ontology annotations

Binding to a ribosome.

Identifier: GO:0043022
Parent terms: is a ribonucleoprotein complex binding
Child terms with annotated genes: ribosomal large subunit binding (8); ribosomal small subunit binding (5); mitochondrial ribosome binding (1)
Aspect: molecular function
Evidence codes: IBA biological aspect of ancestor; IEA electronic annotation; ISS sequence or structural similarity

Genes annotated directly (5):
- dnajc2 (DnaJ heat shock protein family (Hsp40) member C2): enables, IEA; IBA
- eif2a (eukaryotic translation initiation factor 2A): enables, IEA; IBA
- rack1 (receptor for activated C kinase 1): enables, IEA; IBA
- shfl (shiftless antiviral inhibitor of ribosomal frameshifting): enables, ISS; IBA
- srp72 (signal recognition particle 72kDa): contributes to, IBA

Genes annotated directly: enables, ISS (4):
cirbp pym1 tmem147 sbds

Genes annotated directly: enables, IEA (9):
eif3k, eif5a2, eif6, guf1, letm1, letm2, letmd1, nomo3, ola1

Genes annotated directly: enables, IBA (13):
- gtpbp6 (GTP binding protein 6 (putative))
- LOC100491668 (eukaryotic translation initiation factor 2 subunit 1)
- cpeb1 (cytoplasmic polyadenylation element binding protein 1)
- eef2 (eukaryotic translation elongation factor 2, gene 1)
- dap (death-associated protein)
- maip1 (matrix AAA peptidase interacting protein 1)
- efl1 (elongation factor like GTPase 1)
- eif2s1 (eukaryotic translation initiation factor 2 subunit alpha)
- cpeb2 (cytoplasmic polyadenylation element binding protein 2)
- cpeb4 (cytoplasmic polyadenylation element binding protein 4)
- eef2.2 (eukaryotic translation elongation factor 2, gene 2)
- sec61a1 (Sec61 translocon alpha 1 subunit)
- znf598 (zinc finger protein 598)

Further genes annotated to more specific terms (11):
- eif1b (eukaryotic translation initiation factor 1B)
- eif1 (eukaryotic translation initiation factor 1)
- nemf (nuclear export mediator factor)
- ltn1 (listerin E3 ubiquitin protein ligase 1)
- znf574 (zinc finger protein 574)
- abce1 (ATP binding cassette subfamily E member 1)
- ptcd3 (pentatricopeptide repeat domain 3)
- eral1 (Era-like 12S mitochondrial rRNA chaperone 1)
- malsu1 (mitochondrial assembly of ribosomal large subunit 1)
- mrrf (mitochondrial ribosome recycling factor)
- nmd3 (NMD3 ribosome export adaptor)
